Organism: Mus musculus
Source: TFLink, small- and large-scale evidence (part 2 of 3)

Targets, continued:
Gm14862 Gm15557 Gm1587 Gm16506 Gm17019 Gm17078 Gm17093 Gm17174 Gm17175 Gm17374 Gm17482 Gm17545 Gm17617 Gm17662 Gm1979 Gm20390 Gm20403 Gm20422 Gm20449 Gm20458 Gm20481 Gm20503 Gm20509 Gm20517 Gm20518
Gm20532 Gm20547 Gm20661 Gm20662 Gm20708 Gm20715 Gm20850 Gm21411 Gm21738 Gm21798 Gm21834 Gm21972 Gm21974 Gm21981 Gm21983 Gm266 Gm26920 Gm26938 Gm27027 Gm27029 Gm28036 Gm28042 Gm28043 Gm28044 Gm28047
Gm28051 Gm28230 Gm28269 Gm28557 Gm28778 Gm28845 Gm29427 Gm29609 Gm3015 Gm3336 Gm3604 Gm3625 Gm3667 Gm37240 Gm38303 Gm42420 Gm42688 Gm42878 Gm43518 Gm43720 Gm43738 Gm44501 Gm44503 Gm4491 Gm4553
Gm4861 Gm4884 Gm49486 Gm4952 Gm5108 Gm5111 Gm5113 Gm5134 Gm5142 Gm527 Gm5414 Gm5444 Gm5592 Gm5617 Gm5627 Gm57858 Gm5930 Gm5941 Gm6020 Gm6526 Gm7008 Gm7324 Gm7358 Gm7361 Gm7945
Gm8094 Gm8220 Gm8229 Gm826 Gm973 Gm9758 Gm9903 Gm9978 Gmeb1 Gmfb Gmfg Gmip Gml Gml2 Gmppa Gmpr2 Gmps Gna11 Gna15 Gnai2 Gnas Gnat1 Gnaz Gnb1 Gnb2
Gne Gng12 Gng14 Gng4 Gng5 Gng7 Gngt2 Gnl1 Gnl2 Gnl3 Gnl3l Gnpat Gnpda2 Gnpnat1 Gnptab Gnptg Golga1 Golga2 Golga3 Golga5 Golgb1 Golim4 Golm2 Golph3 Golph3l
Golt1a Golt1b Gon7 Gopc Gorab Gorasp1 Gorasp2 Gosr1 Got1 Got2 Gp1bb Gp5 Gpaa1 Gpank1 Gpat2 Gpatch1 Gpatch11 Gpatch2l Gpatch8 Gpbp1 Gpc2 Gphn Gphr Gpi1 Gpkow
Gpm6b Gpn1 Gpn3 Gpr107 Gpr108 Gpr137c Gpr142 Gpr146 Gpr15 Gpr151 Gpr153 Gpr155 Gpr161 Gpr171 Gpr173 Gpr179 Gpr180 Gpr183 Gpr21 Gpr3 Gpr35 Gpr63 Gpr82 Gpr84 Gprasp1
Gprc5b Gprc6a Gprin1 Gps2 Gpsm1 Gpsm2 Gpx1 Gpx4 Gpx5 Gramd1b Gramd1c Gramd2a Gramd2b Gramd4 Grap2 Grb2 Grcc10 Greb1 Grem2 Grep1 Gria1 Grid2ip Grifin Grik2 Grik4
Grin1 Grin2c Grin3a Grina Gripap1 Grk4 Grk6 Grm2 Grm3 Grm4 Grm5 Grm8 Grpel1 Grsf1 Grwd1 Gsap Gsdma Gsdma2 Gsdmd Gsg1 Gsk3a Gsk3b Gspt1 Gsr Gsta2
Gsta3 Gsta4 Gstcd Gstm1 Gstm2 Gstm7 Gsto1 Gstp1 Gstt3 Gstt4 Gsx2 Gtf2a1 Gtf2a2 Gtf2b Gtf2e1 Gtf2e2 Gtf2f1 Gtf2f2 Gtf2h1 Gtf2h2 Gtf2h3 Gtf2h4 Gtf2h5 Gtf2i Gtf2ird1
Gtf3c1 Gtf3c2 Gtf3c3 Gtf3c4 Gtpbp1 Gtpbp10 Gtpbp2 Gtpbp3 Gtpbp4 Gtpbp8 Gtse1 Gtsf1 Gtsf1l Guca1b Gucd1 Gucy1a1 Gucy1b1 Gucy2c Guf1 Guk1 Gulo Gyg1 Gykl1 Gypc Gys1
Gzmk H13 H1f1 H1f2 H1f3 H1f6 H1f7 H1f9 H2-Ab1 H2-D1 H2-DMa H2-K1 H2-M1 H2-M10.2 H2-M10.3 H2-M2 H2-M3 H2-Q4 H2-Q7 H2-T3 H2-T5 H2ab3 H2ac1 H2ac10 H2ac11
H2ac12 H2ac13 H2ac22 H2ac23 H2ac25 H2ac4 H2ac6 H2ac7 H2ac8 H2al3 H2ap H2ax H2az1 H2az2 H2bc1 H2bc12 H2bc14 H2bc18 H2bc22 H2bc27 H2bc4 H2bc7 H2bc9 H2bl1 H3-3a
H3c1 H3c2 H4c1 H60b Habp2 Hacd1 Hacd2 Hace1 Hacl1 Hadha Hadhb Haghl Hao1 Hapln2 Hars1 Hars2 Haspin Hat1 Haus1 Haus2 Haus3 Haus4 Haus5 Haus7 Haus8
Havcr1 Hax1 Hbegf Hbp1 Hbq1a Hcar2 Hccs Hcfc1r1 Hcfc2 Hcn3 Hcn4 Hdac1 Hdac11 Hdac4 Hdac5 Hdac7 Hdc Hddc2 Hddc3 Hdgf Hdgfl2 Hdgfl3 Hdhd2 Hdhd3 Hdlbp
Heatr3 Heatr4 Heatr5a Heatr5b Heatr6 Hebp2 Hectd2 Hectd3 Hectd4 Heg1 Helq Hemgn Hemk1 Henmt1 Hepacam Hepacam2 Herc1 Herc2 Herc3 Herc4 Herpud1 Herpud2 Hes1 Hes2 Hes6
Hexa Hexd Hexim1 Hexim2 Hey2 Hfe Hfm1 Hgfac Hgs Hhat Hhatl Hhipl2 Hibch Hic1 Hic2 Hif1a Hif1an Higd1b Higd2a Hikeshi Hilpda Hinfp Hint1 Hint2 Hip1
Hip1r Hipk2 Hipk3 Hipk4 Hira Hirip3 Hist1h2ap Hivep1 Hivep3 Hkdc1 Hlcs Hlf Hltf Hlx Hmbox1 Hmbs Hmg20b Hmga1 Hmgb1 Hmgb2 Hmgb3 Hmgcl Hmgcr Hmgcs1 Hmgn3
Hmgxb3 Hmmr Hmox2 Hmx1 Hmx2 Hnf1a Hnf1b Hnf4a Hnrnpa0 Hnrnpa1 Hnrnpa2b1 Hnrnpa3 Hnrnpab Hnrnpc Hnrnpd Hnrnpdl Hnrnpf Hnrnph1 Hnrnph2 Hnrnph3 Hnrnpk Hnrnpl Hnrnpll Hnrnpr Hnrnpu
Hnrnpul1 Hnrnpul2 Hoatz Homez Hook1 Hook2 Hook3 Hormad1 Hormad2 Hoxa2 Hoxa4 Hoxa7 Hoxb2 Hoxb3 Hoxc10 Hoxc12 Hoxc5 Hoxc8 Hoxc9 Hoxd3 Hoxd8 Hp1bp3 Hpd Hpf1 Hpn
Hps4 Hps5 Hras Hrh4 Hrob Hs2st1 Hsbp1 Hsbp1l1 Hsd17b12 Hsd17b6 Hsd17b7 Hsd17b8 Hsdl1 Hsdl2 Hsf1 Hsf2 Hsf2bp Hsf5 Hsfy2 Hsh2d Hsp90ab1 Hsp90b1 Hspa12b Hspa13 Hspa14
Hspa1b Hspa4 Hspa4l Hspa8 Hspa9 Hspb6 Hspd1 Hspe1 Hspg2 Hsph1 Htatsf1 Htr1a Htr6 Htra2 Htra3 Hus1 Hus1b Hyal2 Hycc1 Hydin Hykk Hypk Iah1 Iars1 Iba57
Ibsp Ibtk Ica1 Ice1 Icosl Id1 Id2 Id3 Ide Idh1 Idi1 Idnk Ido2 Idua Ier2 Ier3ip1 Ier5l Iffo1 Ifi202b Ifi203 Ifi27 Ifi44 Ifit1 Ifit1bl2 Ifit3b
Ifitm5 Ifitm7 Ifna9 Ifnab Ifnar1 Ifnar2 Ifngr1 Ifrd1 Ift122 Ift140 Ift172 Ift20 Ift22 Ift27 Ift38 Ift46 Ift52 Ift54 Ift56 Ift57 Ift70a1 Ift74 Ift80 Ift81 Ift88
Iftap Igf1 Igf2bp1 Igf2r Igfbp2 Igfbp4 Igfbpl1 Igflr1 Ighd Ighj4 Ighmbp2 Ighv1-16 Ighv1-5 Ighv1-67 Ighv1-7 Ighv1-74 Ighv12-3 Ighv2-9 Ighv5-9 Ighv6-3 Ighv8-2 Ighv8-4 Igkv1-110 Igkv1-131 Igkv10-96
Igkv12-89 Igkv13-85 Igkv14-126 Igkv3-3 Igkv3-4 Igkv4-63 Igkv8-27 Igsf10 Igsf9 Ik Ikbip Ikbke Ikbkg Ikzf2 Ikzf4 Ikzf5 Il10 Il11 Il11ra1 Il13 Il13ra2 Il18 Il19 Il1rapl2 Il20
Il21 Il22ra1 Il25 Il2ra Il31 Il3ra Il4i1 Ilf2 Ilk Ilkap Immp1l Immt Imp4 Impa1 Impdh2 Inava Incenp Ing2 Ing3 Ing4 Ing5 Inha Inhbb Inhca Inip
Ino80 Ino80b Ino80c Ino80d Ino80e Inpp4a Inpp4b Inpp5a Inpp5b Inpp5d Inpp5e Inpp5f Inpp5k Insc Insig1 Insig2 Insyn1 Insyn2b Ints1 Ints10 Ints11 Ints12 Ints13 Ints2 Ints4
Ints5 Ints6 Ints7 Ints8 Ints9 Intu Invs Ip6k1 Ip6k2 Ipo11 Ipo13 Ipo4 Ipo5 Ipo7 Ipo8 Ipo9 Iqank1 Iqcb1 Iqcc Iqce Iqcf1 Iqcg Iqch Iqcj Iqgap1
Iqgap3 Iqschfp Iqsec1 Iqsec2 Iqub Irak2 Irak3 Ireb2 Irf2bp2 Irf2bpl Irf3 Irf6 Irf8 Irs2 Irx4 Isca1 Isca2 Isg20l2 Isl1 Islr2 Ism1 Isoc2a Isoc2b Ist1 Isyna1
Itfg1 Itga8 Itgav Itgb1 Itgb1bp1 Itgb3bp Itih3 Itih5 Itk Itpk1 Itpkb Itpkc Itpr1 Itpr2 Itprid1 Itprid2 Itpripl1 Itsn1 Izumo4 Jade1 Jagn1 Jak1 Jak3 Jakmip1 Jam2
Jam3 Jarid2 Jazf1 Jchain Jkampl Jmjd1c Jmjd4 Jmjd6 Jmjd7 Josd2 Jph4 Jpt1 Jpt2 Jun Junb Jup Kalrn Kank3 Kansl1 Kansl2 Kars1 Kash5 Kat2a Kat5 Kat6a
Kat6b Kat7 Katna1 Katnal2 Katnb1 Katnbl1 Katnip Kazn Kbtbd11 Kbtbd12 Kbtbd2 Kbtbd3 Kbtbd4 Kbtbd6 Kbtbd7 Kbtbd8 Kcna3 Kcna4 Kcna6 Kcna7 Kcnab2 Kcnab3 Kcnb1 Kcng1 Kcnh2
Kcnh6 Kcnh8 Kcnip1 Kcnip2 Kcnj15 Kcnj9 Kcnk13 Kcnk2 Kcnk5 Kcnma1 Kcnmb2 Kcnn3 Kcnq2 Kcnq4 Kcnq5 Kcns3 Kcnu1 Kcp Kctd1 Kctd10 Kctd11 Kctd13 Kctd14 Kctd18 Kctd2
Kctd21 Kctd3 Kctd5 Kctd7 Kctd9 Kdelr1 Kdelr2 Kdm1a Kdm1b Kdm2b Kdm3a Kdm4a Kdm4b Kdm4d Kdm5a Kdm5b Kdm5c Kdm6a Kdm7a Kdm8 Keap1 Kera Khdc3 Khdc4 Khdrbs1
Khdrbs2 Khk Khsrp Kiaa0100 Kiaa0895 Kiaa1522 Kif13b Kif14 Kif15 Kif16b Kif17 Kif18b Kif1b Kif20a Kif20b Kif21a Kif24 Kif26a Kif26b Kif2a Kif2b Kif2c Kif3a Kif5a Kif5c
Kif7 Kif9 Kifap3 Kifbp Kifc1 Kifc3 Kifc5b Kin Kirrel1 Kiss1 Kiz Klc1 Klc2 Klc3 Klc4 Klf10 Klf11 Klf13 Klf15 Klf17 Klf2 Klf3 Klf4 Klf5 Klf7
Klhdc1 Klhdc10 Klhdc2 Klhdc3 Klhdc4 Klhdc7b Klhdc8a Klhdc8b Klhdc9 Klhl11 Klhl13 Klhl18 Klhl20 Klhl21 Klhl24 Klhl25 Klhl26 Klhl28 Klhl3 Klhl32 Klhl35 Klhl36 Klhl6 Klhl7 Klhl8
Klhl9 Klk1b1 Klk1b26 Klk4 Klkb1 Klri2 Kmt2a Kmt2b Kmt5a Kmt5b Kmt5c Kncn Knl1 Knstrn Kntc1 Kpna1 Kpna2 Kpna4 Kpna6 Kpnb1 Kptn Kras Kremen1 Krit1 Krr1
Krt10 Krt12 Krt13 Krt19 Krt32 Krt36 Krt39 Krt42 Krt74 Krt8 Krt80 Krt83 Krt88 Krtap10-21 Krtap11-1 Krtap13 Krtap13-1 Krtap15-1 Krtap27-1 Krtap28-13 Krtap4-1 Krtap4-6 Krtap5-20 Krtap6-3 Krtap6-5
Krtap9-1 Krtap9-22 Krtcap3 Krtdap Ksr1 Kti12 Ktn1 Kxd1 Kyat1 L1cam L3mbtl2 Lactb2 Lad1 Lalba Lama5 Lamb2 Lamtor3 Lamtor4 Lamtor5 Lancl1 Lancl2 Lap3 Large1 Larp1 Larp1b
Larp4b Larp6 Larp7 Lars1 Lars2 Las1l Lasp1 Lat2 Lats2 Lbhd1 Lbr Lca5 Lcat Lce1j Lce6a Lck Lclat1 Lcmt1 Lcmt2 Lcn5 Lcn6 Lcorl Lctl Ldah Ldb3
Ldha Ldhal6b Ldhb Ldlrad3 Lef1 Lekr1 Lelp1 Lemd1 Lemd2 Leng1 Leng8 Leng9 Leo1 Leprot Letm1 Letm2 Letmd1 Lgals1 Lgals12 Lgals7 Lgals8 Lgals9 Lgi4 Lgmn Lgr4
Lgsn Lhb Lhfpl1 Lhfpl5 Lhx1 Lhx3 Lias Liat1 Lifr Lig1 Lig3 Lig4 Lilra6 Limch1 Limd2 Limk2 Lims1 Lin28a Lin37 Lin52 Lin7a Lin7c Lin9 Lingo1 Lins1
Lipe Liph Litaf Lix1 Llgl1 Llgl2 Lman1 Lman2 Lman2l Lmbr1 Lmbr1l Lmbrd1 Lmf2 Lmln Lmnb1 Lmnb2 Lmntd2 Lmo1 Lmo2 Lmo7 Lmtk2 Lmtk3 Lnpep Lnpk Lonp1
Lonp2 Lonrf1 Lonrf2 Lonrf3 Lpar1 Lpar2 Lpar3 Lpar6 Lpcat1 Lpcat2 Lpcat3 Lpcat4 Lpin2 Lpin3 Lratd1 Lratd2 Lrba Lrch2 Lrch3 Lrch4 Lrfn1 Lrfn2 Lrfn3 Lrfn4 Lrfn5
Lrguk Lrif1 Lrig1 Lrp1 Lrp12 Lrp1b Lrp2bp Lrp6 Lrp8 Lrpap1 Lrpprc Lrrc1 Lrrc14 Lrrc19 Lrrc20 Lrrc24 Lrrc25 Lrrc26 Lrrc27 Lrrc28 Lrrc34 Lrrc40 Lrrc41 Lrrc42 Lrrc45
Lrrc46 Lrrc49 Lrrc51 Lrrc56 Lrrc57 Lrrc58 Lrrc59 Lrrc61 Lrrc7 Lrrc71 Lrrc73 Lrrc74a Lrrc75b Lrrc8a Lrrc8d Lrrc9 Lrrcc1 Lrrfip1 Lrrfip2 Lrriq1 Lrriq3 Lrriq4 Lrrk1 Lrrk2 Lrrn2
Lsg1 Lsm1 Lsm10 Lsm11 Lsm14b Lsm2 Lsm3 Lsm4 Lsm5 Lsm6 Lsm7 Lsm8 Lsp1 Lta4h Ltbp1 Ltbp4 Ltf Ltn1 LTO1 Luc7l Luc7l2 Lurap1 Luzp1 Lvrn Ly6f
Ly6g6c Ly6k Ly86 Lynx1 Lypd1 Lypd10 Lypd4 Lypla2 Lyplal1 Lyrm1 Lyrm2 Lyrm4 Lyrm7 Lyrm9 Lysmd1 Lysmd4 Lyst Lyz3 Lyzl6 Lzic Lztfl1 Lztr1 Lzts2 Lzts3 Mab21l1
Macf1 Maco1 Macrod2 Mad1l1 Mad2l1 Mad2l1bp Mad2l2 Madd Maea Mael Maf1 Mafa Mafg Mafk Mag Magea2 Mageb6b2 Magec2 Maged1 Maged2 Magi1 Magi2 Magi3 Magix Magoh
Magohb Mak Mak16 Mal Mamdc4 Maml1 Maml3 Mamstr Man1a Man1b1 Man2a1 Man2b1 Man2b2 Man2c1 Manba Manbal Manf Map10 Map1a Map1lc3a Map1lc3b Map2 Map2k1 Map2k2 Map2k4
Map2k6 Map2k7 Map3k1 Map3k2 Map3k3 Map3k4 Map3k5 Map3k7 Map3k7cl Map3k8 Map3k9 Map4 Map4k1 Map4k2 Map4k4 Map4k5 Map6 Map6d1 Map7 Map7d3 Map9 Mapda Mapk1 Mapk10 Mapk14
Mapk1ip1 Mapk1ip1l Mapk4 Mapk6 Mapk7 Mapk8 Mapk8ip2 Mapk8ip3 Mapk9 Mapkap1 Mapkapk2 Mapkapk3 Mapkapk5 Mapkbp1 Mapre1 Mapre2 Mapre3 Mapt Marchf10 Marchf2 Marchf5 Marchf6 Marchf7 Marcks Marcksl1
Marf1 Mark2 Mark3 Mars1 Mars2 Marveld3 Mas1 Maskbp3 Mast1 Mast2 Mast3 Mast4 Mastl Mat1a Mat2b Matn2 Matn3 Matr3 Mau2 Max Mbd2 Mbd3 Mbd4 Mbd5 Mbd6
Mbip Mbl2 Mbnl1 Mbnl2 Mboat7 Mbtd1 Mbtps1 Mbtps2 Mc3r Mcat Mccc1 Mccc2 Mcee Mcf2l Mcidas Mcl1 Mcm10 Mcm3 Mcm3ap Mcm4 Mcm6 Mcm7 Mcm8 Mcmbp Mcmdc2
Mcoln2 Mcpt2 Mcrip1 Mcrip2 Mcrs1 Mcts2 Mcu Mcur1 Mdc1 Mdfic2 Mdga1 Mdga2 Mdh1 Mdh2 Mdk Mdm2 Mdm4 Mdn1 Mdp1 Me1 Me2 Mea1 Meaf6 Meak7 Mecom
Mecp2 Mecr Med1 Med11 Med12 Med13 Med13l Med14 Med17 Med19 Med20 Med21 Med22 Med24 Med25 Med27 Med31 Med4 Med6 Med7 Med9 Mef2a Mef2c Megf6 Megf8
Mei1 Mei4 Meig1 Meioc Meiosin Meis1 Meis2 Meis3 Melk Memo1 Men1 Meox2 Mepce Mertk Mesd Mest Met Metap1d Metap2 Methig1 Mettl1 Mettl13 Mettl16 Mettl17 Mettl18
Mettl2 Mettl21a Mettl21c Mettl22 Mettl23 Mettl25 Mettl25b Mettl26 Mettl28 Mettl3 Mettl5 Mettl9 Mex3a Mex3c Mex3d Mfap1a Mfap1b Mfap3 Mfap3l Mff Mfge8 Mfn1 Mfn2 Mfrp Mfsd11
Mfsd2a Mfsd6 Mfsd6l Mga Mgarp Mgat1 Mgat4a Mgat4b Mgat5 Mgat5b Mgll Mgme1 Mgst2 Mgst3 Mia Mia2 Mia3 Mib1 Mib2 Mical1 Mical2 Mical3 Micall2 Micos10 Micu2
Mid1 Midn Mief1 Mief2 Mien1 Mier1 Mier2 Mif4gd Miga1 Miga2 Miip Mill2 Milr1 Minar1 Mindy1 Mindy2 Mindy3 Mindy4 Mink1 Mip Mipol1 Mis12 Mis18a Mis18bp1 Misfa
Mitd1 Mitf Mixl1 Mkks Mkln1 Mknk1 Mknk2 Mkrn2 Mkrn3 Mks1 Mlec Mlf1 Mlf2 Mlh1 Mlh3 Mllt1 Mllt10 Mllt3 Mlph Mlx Mlxipl Mlycd Mmaa Mmab Mmadhc
Mmd Mmd2 Mmel1 Mmgt1 Mmp1a Mmp27 Mmp28 Mms19 Mmut Mnat1 Mndal Mnmip1 Mnt Moap1 Mob1b Mob2 Mob3a Mob3b Mob3c Mobp Mocs1 Mocs2 Mocs3 Mogat1 Mogs
Mon1a Mon1b Morc2a Morc2b Morc3 Morf4l1 Morf4l2 Morn1 Morn4 Mosmo Mospd3 Mov10 Mov10l1 Mpc1 Mpc2 Mpdu1 Mpdz Mpg Mphosph10 Mphosph8 Mphosph9 Mpi Mpig6b Mplkip Mplkipl1
Mpnd Mpo Mpp2 Mpped1 Mpped2 Mprip Mptx2 Mpv17l Mpv17l2 Mpz Mpzl1 Mras Mrc2 Mre11a Mrfap1 Mrgbp Mrgprf Mrgprx2 Mri1 Mro Mroh1 Mroh2a Mroh3 Mroh5 Mroh7
Mroh8 Mroh9 Mrpl1 Mrpl10 Mrpl11 Mrpl12 Mrpl13 Mrpl14 Mrpl15 Mrpl16 Mrpl17 Mrpl18 Mrpl19 Mrpl2 Mrpl20 Mrpl21 Mrpl22 Mrpl23 Mrpl24 Mrpl28 Mrpl3 Mrpl30 Mrpl32 Mrpl33 Mrpl34
Mrpl35 Mrpl37 Mrpl38 Mrpl39 Mrpl41 Mrpl42 Mrpl43 Mrpl44 Mrpl45 Mrpl47 Mrpl48 Mrpl49 Mrpl50 Mrpl52 Mrpl54 Mrpl9 Mrps10 Mrps12 Mrps14 Mrps15 Mrps16 Mrps18a Mrps18b Mrps18c Mrps2
Mrps21 Mrps24 Mrps25 Mrps26 Mrps27 Mrps28 Mrps30 Mrps31 Mrps33 Mrps35 Mrps5 Mrps6 Mrps9 Mrrf Mrtfa Mrto4 Ms4a13 Ms4a19 Ms4a6c Msantd1 Msantd3 Msantd5f6 Msh2 Msh3 Msh4
Msh5 Msh6 Msl1 Msl2 Msmo1 Msmp Msrb1 Msrb2 Msrb3 Mst1 Mst1r Mstn Msto1 Msx1 Mt-Cyb Mt3 Mta2 Mta3 Mtarc2 Mtbp Mtch1 Mtch2 Mtcl1 Mtcl2 Mtco1
Mtco2 Mtdh Mterf2 Mterf3 Mterf4 Mtf2 Mtfr1 Mtfr2 Mtg1 Mtg2 Mthfd1 Mthfd2 Mthfr Mthfs Mthfsd Mtif2 Mtif3 Mtln Mtm1 Mtmr10 Mtmr12 Mtmr14 Mtmr2 Mtmr3 Mtmr6
Mtmr9 Mtnap1 Mtnd1 Mtnd2 Mtnd5 Mtnd6 Mtnr1a Mto1 Mtor Mtpap Mtr Mtrex Mtrf1 Mtrr Mtss2 Mttp Mtus1 Mtx1 Mtx2 Mtx3 Muc2 Mug1 Mul1 Mup2 Mus81
Mutyh Mvb12a Mvd Mvk Mx2 Mxd1 Mxd4 Mxi1 Mxra8 Myb Mybpc2 Mycbp Mycbp2 Mycbpap Mycl Mycn Mydgf Myf5 Myg1 Myh10 Myh2 Myh9 Myl1 Myl10 Myl12a
Myl12b Myl3 Myl4 Myl6b Mylip Mylk Mymk Mynn Myo10 Myo15b Myo18a Myo1a Myo1b Myo1c Myo1h Myo5a Myo5c Myo6 Myo9a Myo9b Myocd Myof Myrf Mysm1 Myt1
Mzt1 Mzt2 N4bp2 N4bp2l2 Naa10 Naa12 Naa15 Naa20 Naa30 Naa35 Naa40 Naa60 Naaladl1 Nacc2 Nadk2 Nae1 Naf1 Nagk Nagpa Nampt Nanos2 Nanp Nap1l1 Nap1l3 Napa
Napepld Napg Naprt Narf Nars1 Nars2 Nasp Nat10 Nat3 Nat8l Nav1 Nav2 Nav3 Naxd Naxe Nbea Nbeal1 Nbl1 Nbn Nbr1 Ncald Ncam1 Ncapd2 Ncapg Ncapg2
Ncaph Ncaph2 Ncbp1 Ncbp3 Nccrp1 Ncf2 Nck1 Nckap5l Ncln Ncmap Ncoa2 Ncoa4 Ncoa6 Ncstn Ndc1 Nde1 Ndel1 Ndor1 Ndrg1 Ndrg3 Ndst3 Ndst4 Ndufa10 Ndufa11 Ndufa12
Ndufa2 Ndufa5 Ndufa7 Ndufab1 Ndufaf1 Ndufaf2 Ndufaf5 Ndufaf7 Ndufaf8 Ndufb10 Ndufb11 Ndufb11b Ndufb2 Ndufb4 Ndufb5 Ndufb6 Ndufb9 Ndufc2 Ndufs2 Ndufs3 Ndufs4 Ndufs5 Ndufs6 Ndufs7 Ndufv1
Ndufv3 Neb Nebl Necab2 Necab3 Necap1 Necap2 Nectin1 Nectin2 Nectin3 Nedd4 Nedd8 Nefl Negr1 Nek1 Nek3 Nek4 Nek6 Nek8 Nelfa Nelfb Nelfcd Nelfe Nell1 Nemf
Nemp1 Nenf Nepn Net1 Neu1 Neu3 Neu4 Neurl1a Neurl4 Neurod2 Nexn Nf1 Nf2 Nfat5 Nfatc2 Nfatc2ip Nfe2l1 Nfe2l2 Nfia Nfix Nfkb1 Nfkbib Nfkbid Nfkbie Nfkbil1
Nfkbiz Nfrkb Nfu1 Nfx1 Nfxl1 Nfyb Nfyc Ngdn Ngf Ngly1 Ngrn Nherf1 Nherf2 Nhlrc3 Nhlrc4 Nhsl1 Niban2 Nicn1 Nif3l1 Nifk Ninl Nip7 Nipa2 Nipal1 Nipal3
Nipsnap2 Nipsnap3a Nipsnap3b Nisch Nit2 Nkap Nkapd1 Nkapl Nkd1 Nkiras1 Nkiras2 Nktr Nkx2-3 Nkx2-5 Nkx6-2 Nle1 Nlgn2 Nlk Nlrp14 Nlrp4a Nlrp4e Nmd3 Nme1 Nme5 Nme7
Nme9 Nmnat1 Nmnat3 Nmrk2 Nms Nmt1 Nmt2 Noa1 Noazfp Nob1 Noc2l Noc3l Noc4l Nol10 Nol11 Nol4 Nol4l Nol6 Nol7 Nol8 Nol9 Nolc1 Nom1 Nomo1 Nop14
Nop16 Nop53 Nop58 Nop9 Nopchap1 Nos2 Notch1 Notch4 Nox3 Noxo1 Npc1 Npc2 Npcd Npdc1 Npff Nphp1 Nphp3 Nphs1 Nploc4 Npm1 Npr1 Npr2 Npr3 Nprl2 Nprl3
Npsr1 Nptn Nptx2 Nptxr Npy6r Nqo2 Nr1d1 Nr1h2 Nr1h3 Nr1i3 Nr2c1 Nr2c2 Nr2c2ap Nr2e1 Nr2f1 Nr3c2 Nr4a1 Nr5a1 Nr6a1 Nradd Nrarp Nras Nrbf2 Nrbp1 Nrcam
Nrdc Nrde2 Nrf1 Nrgn Nrip2 Nrip3 Nrm Nrn1 Nrsn1 Nrxn1 Nrxn2 Nrxn3 Nsa2 Nsd1 Nsd2 Nsd3 Nsdhl Nsf Nsfl1c Nsg1 Nsl1 Nsmaf Nsmce1 Nsmce2 Nsmce4a
Nsmf Nsrp1 Nsun2 Nsun3 Nsun4 Nsun6 Nt5c1a Nt5c2 Nt5c3 Nt5dc3 Ntaq1 Ntf5 Ntm Ntn1 Ntn3 Ntng1 Ntng2 Ntpcr Ntrk2 Ntrk3 Nubp1 Nubp2 Nubpl Nucb1 Nucb2
Nucks1 Nudc Nudcd1 Nudcd2 Nudcd3 Nudt1 Nudt10 Nudt11 Nudt13 Nudt16 Nudt16l1 Nudt17 Nudt18 Nudt19 Nudt2 Nudt21 Nudt3 Nudt5 Nudt6 Nudt9 Nuf2 Numb Nup107 Nup133 Nup153
Nup160 Nup188 Nup205 Nup214 Nup35 Nup42 Nup50 Nup54 Nup58 Nup62cl Nup85 Nup88 Nup93 Nupr1 Nupr2 Nus1 Nusap1 Nutf2 Nutm2 Nvl Nxf1 Nxf3 Nxf7 Nxpe3 Nxph1
Nxph3 Nxt1 Nxt2 Nyap1 Nynrin Oas1f Oasl1 Oaz1 Oaz2 Oaz3 Obi1 Obsl1 Ocel1 Ociad1 Ocm Ocrl Odad1 Odad3 Odad4 Odam Odf2 Odf2l Odf4 Odr4 Ofcc1
Oga Ogdh Ogdhl Ogfod1 Ogfod2 Ogfod3 Ogfrl1 Ogg1 Ogn Oip5 Ola1 Olfml3 Olfr13 Oma1 Omg Oog4 Opa1 Opa3 Opcml Oplah Opn1mw Opn1sw Opn3 Oprm1 Or10a4
Or10aa3 Or10ad1b Or10ag59 Or10ah1-ps1 Or10c1 Or10g9b Or10h5 Or10q1 Or10q1b Or11h4b Or13a17 Or13a22 Or13p10 Or14j10 Or1e1 Or1e1f Or1e33 Or1i2 Or1x6 Or2a14 Or2aj5 Or2at4 Or2av9 Or2bd2 Or2d3b
Or2o1 Or2t26 Or2t45 Or2t47 Or2y12 Or2y14 Or2y1b Or2y1g Or2y3 Or2y8 Or2z8 Or3a1d Or4a81 Or4b1 Or4c126 Or4c35 Or4d2 Or4f59 Or51ac3 Or51f1e Or51f5 Or51h1 Or51k7 Or52ab2 Or52b3
Or52e18 Or52h2 Or52j3 Or52n1 Or52n20 Or52n2b Or52n3 Or52z12 Or55b10 Or55b3 Or5ae2 Or5al1 Or5an10 Or5au1 Or5b111 Or5b112 Or5b94 Or5h17 Or5p62 Or6ae1 Or6b1 Or6c214 Or6c6c Or6d15 Or6f2
Or6k2 Or6y1 Or7c70 Or7d9 Or8b4 Or8b40 Or8b49 Or8b53 Or8b54 Or8d23 Or8g19 Or8g21 Or8h7 Or8k22 Or8s10 Or8s16 Or8u9 Or9a7 Or9g19 Or9g20 Or9s27 Orai2 Orai3 Orc1 Orc2
Orc3 Orc4 Orc5 Orm1 Orm2 Ormdl1 Ormdl2 Ormdl3 Os9 Osbp Osbpl10 Osbpl11 Osbpl1a Osbpl2 Osbpl3 Osbpl5 Osbpl7 Osbpl8 Osbpl9 Oscp1 Oser1 Osgep Osgepl1 Osgin1 Osgin2
Osmr Osr1 Ost4 Ostc Ostm1 Otc Otop2 Otub2 Otud1 Otud3 Otud4 Otud5 Otud6a Otud6b Otud7a Otud7b Otulin Otulinl Oxa1l Oxld1 Oxnad1 Oxr1 Oxsm Oxsr1 P2rx1
P2rx2 P2rx3 P2rx5 P2rx7 P2ry12 P2ry6 P3h1 P3h3 P4ha1 P4ha2 P4hb P4htm Pa2g4 Pabir2 Pabir3 Pabpc1 Pabpc1l Pabpc4 Pabpc6 Pabpn1 Pacc1 Pacrg Pacrgl Pacsin1 Pacsin2
Padi2 Padi6 Paf1 Pafah1b1 Pafah1b2 Pafah1b3 Pafah2 Pagr1a Pagr1b Paics Paip2 Paip2b Pak1ip1 Pak4 Pak6 Pakap Palb2 Palm3 Pals1 Pals2 Pam Pam16 Pan2 Pan3 Pank2
Pank3 Pank4 Panx1 Panx2 Papln Papola Papolg Pappa2 Paqr8 Pard3 Pard6a Pard6b Park7 Parl Parn Parp11 Parp12 Parp2 Parp3 Parp4 Parp6 Parp9 Parpbp Parvb Pasd1
Pask Pate4 Patj Pax2 Pax5 Pax6 Paxbp1 Paxip1 Pbdc1 Pbrm1 Pbx1 Pbx2 Pbx3 Pbx4 Pcbp2 Pcbp3 Pcca Pccb Pcdh1 Pcdh10 Pcdh12 Pcdh15 Pcdh18 Pcdh7 Pcdh8
Pcdh9 Pcdhb2 Pcdhb7 Pcdhb8 Pcdhga1 Pcdhga6 Pcdhgb2 Pcdhgb5 Pced1a Pcf11 Pcgf1 Pcid2 Pcif1 Pclaf Pcm1 Pcmt1 Pcmtd1 Pcmtd2 Pcna Pcnp Pcnt Pcnx1 Pcnx3 Pcolce Pcolce2
Pcsk4 Pcsk5 Pcsk6 Pcx Pcyt1a Pcyt1b Pcyt2 Pdap1 Pdcd10 Pdcd11 Pdcd1lg2 Pdcd2 Pdcd2l Pdcd4 Pdcd5 Pdcd6 Pdcd6ip Pdcd7 Pdcl Pdcl2 Pdcl3 Pde10a Pde12 Pde1c Pde4c
Pde4d Pde4dip Pde5a Pde6b Pde6d Pde7a Pde7b Pde9a Pdf Pdgfra Pdha1 Pdha2 Pdhb Pdhx Pdia2 Pdia4 Pdia5 Pdia6 Pdk1 Pdk2 Pdk3 Pdlim2 Pdlim5 Pdlim7 Pdp1
Pdp2 Pdpk1 Pdpn Pdpr Pdrg1 Pds5a Pds5b Pdss1 Pdss2 Pdxdc1 Pdxp Pdzd2 Pdzd7 Pdzk1ip1 Pdzph1 Pdzrn4 Pea15a Peak1 Pear1 Pebp1 Pebp4 Pecam1 Pef1 Peli1 Pelo
Pelp1 Pemt Penk Pepd Per1 Pet100 Pex1 Pex10 Pex11a Pex11g Pex12 Pex26 Pex3 Pex5l Pex6 Pfas Pfdn1 Pfdn5 Pfdn6 Pfkfb2 Pfkfb3 Pfkfb4 Pfkm Pfkp Pfn1
Pgap2 Pgap3 Pgap4 Pgbd5 Pgd Pgghg Pgk1 Pgk2 Pgls Pgm2l1 Pgm3 Pgp Pgrmc1 Pgrmc2 Pgs1 Phactr1 Phactr3 Phactr4 Phax Phb1 Phb2 Phc2 Phc3 Pheta1 Phf1
Phf10 Phf11a Phf12 Phf13 Phf14 Phf2 Phf20 Phf21a Phf21b Phf23 Phf24 Phf5a Phf7 Phf8 Phgdh Phip Phkb Phkg2 Phlda1 Phldb1 Phldb2 Phldb3 Phlpp1 Phospho2 Phrf1
Phtf1 Phtf2 Phyhd1 Phyhipl Phykpl Pi16 Pi4k2a Pi4ka Pi4kb Pianp Pias1 Pias3 Pias4 Picalm Pick1 Pidd1 Piezo1 Pigb Pigc Pigf Pigg Pigl Pigm Pign Pigp
Pigq Pigr Pigs Pigt Pigv Pigw Pigx Pigyl Pigz Pih1d1 Pih1d2 Pik3ap1 Pik3c2a Pik3c2g Pik3c3 Pik3ca Pik3cd Pik3ip1 Pik3r2 Pik3r3 Pik3r4 Pik3r6 Pikfyve Pilrb1 Pim3
Pin1 Pin1rt1 Pin4 Pink1 Pinlyp Pinx1 Pip4k2b Pip4p1 Pip5k1a Pip5k1b Pip5k1c Pip5kl1 Pisd Pithd1 Pitpna Pitpnb Pitpnm1 Pitpnm2 Pitpnm3 Pitrm1 Pitx2 Piwil1 Piwil2 Pjvk Pkd1l2
Pkd2 Pkd2l2 Pkdcc Pkdrej Pkhd1 Pkib Pkmyt1 Pkn1 Pkn2 Pkn3 Pknox1 Pknox2 Pkp1 Pkp3 Pkp4 Pla2g12a Pla2g1b Pla2g2a Pla2g3 Pla2g4b Pla2g6 Pla2g7 Pla2r1 Plaa Plaat3
Plaat5 Plac8l1 Plag1 Plat Plbd1 Plbd2 Plcb4 Plcd1 Plcd4 Plcg1 Plch1 Plcl1 Plcxd3 Plcz1 Pld2 Pld3 Plec Plekha1 Plekha2 Plekha3 Plekha4 Plekha6 Plekha7 Plekha8 Plekhf2
Plekhg2 Plekhg4 Plekhg6 Plekhh2 Plekhh3 Plekhj1 Plekhm1 Plekhm2 Plekhm3 Plet1 Plin4 Plin5 Plk2 Plk3 Plk4 Plk5 Pln Plod3 Plp1 Plp2 Plpbp Plpp5 Plpp7 Plppr3 Plppr4
Plrg1 Pls1 Pls3 Plscr2 Plxdc2 Plxna2 Plxna4 Plxnb1 Plxnb2 Plxnc1 Pmel Pmis2 Pmm2 Pmp2 Pmp22 Pmpcb Pms1 Pms2 Pnisr Pnkd Pnkp Pnliprp1 Pnma1 Pnma2 Pnmt
Pnn Pno1 Pnoc Pnpla2 Pnpla7 Pnpla8 Pnpo Pnpt1 Pnrc1 Pnrc2 Poc1a Poc1b Poc5 Podnl1 Podxl Pofut2 Pogk Pogz Pola2 Pold1 Pold3 Poldip2 Poldip3 Pole Pole3
Pole4 Polg Polg2 Poli Polk Polm Poln Polq Polr1c Polr1d Polr1e Polr1f Polr1g Polr1h Polr1has Polr2a Polr2b Polr2e Polr2f Polr2g Polr2i Polr2j Polr2k Polr2m Polr3a
Polr3b Polr3c Polr3d Polr3e Polr3f Polr3gl Polr3k Polrmt Pom121 Pom121l12 Pom121l2 Pomgnt1 Pomp Pomt1 Pomt2 Pop1 Pop5 Pop7 Por Pot1a Pot1b Potefam1 Pou2f1 Pou2f2 Pou3f1
Pou4f1 Pou4f2 Pou5f1 Pou5f2 Pou6f1 Pou6f2 Ppa2 Ppard Ppat Ppfia1 Ppfia3 Ppfibp2 Ppia Ppib Ppid Ppie Ppif Ppig Ppih Ppil2 Ppil3 Ppil4 Ppil6 Ppip5k1 Ppip5k2
Ppm1a Ppm1b Ppm1d Ppm1e Ppm1f Ppm1g Ppm1h Ppme1 Ppox Ppp1cb Ppp1cc Ppp1r10 Ppp1r11 Ppp1r12b Ppp1r12c Ppp1r13l Ppp1r14a Ppp1r14bl Ppp1r15b Ppp1r16a Ppp1r1b Ppp1r1c Ppp1r21 Ppp1r35 Ppp1r36
Ppp1r37 Ppp1r3e Ppp1r3f Ppp1r42 Ppp1r7 Ppp1r9a Ppp1r9b Ppp2cb Ppp2r1a Ppp2r1b Ppp2r2c Ppp2r2d Ppp2r3a Ppp2r3c Ppp2r3d Ppp2r5a Ppp2r5b Ppp2r5e Ppp3ca Ppp3cb Ppp3r1 Ppp3r2 Ppp4c Ppp4r1 Ppp4r3b
Ppp4r3c2 Ppp4r4 Ppp5c Ppp6c Ppp6r1 Ppp6r3 Pprc1 Pptc7 Ppwd1 Pqbp1 Pradc1 Praf2 Pram1 Prame62 Pramel1 Pramel12 Pramel27 Pramel47 Prap1 Prc1 Prcc Prcd Prcp Prdm1 Prdm10
Prdm12 Prdm15 Prdm16 Prdm4 Prdm5 Prdx2 Prdx3 Prdx4 Prdx5 Prdx6 Preb Prelid3b Prepl Prex1 Prg4 Prickle1 Prickle3 Prickle4 Prim1 Primpol Prkaa1 Prkab1 Prkab2 Prkaca Prkag2
Prkag3 Prkar1a Prkar1b Prkci Prkcsh Prkcz Prkd3 Prkdc Prkg1 Prkn Prkra Prkrip1 Prl2c5 Prl7a1 Prlh Prmt2 Prmt5 Prmt6 Prmt7 Prmt9 Prodh2 Prok1 Prol1 Prom1 Prorp
Prorsd1 Proser1 Proser2 Proser3 Prox1 Prox2 Prpf18 Prpf3 Prpf31 Prpf38a Prpf38b Prpf4 Prpf40a Prpf40b Prpf4b Prpf6 Prpf8 Prps1l1 Prps1l3 Prpsap1 Prpsap2 Prr11 Prr13 Prr14 Prr14l
Prr15l Prr19 Prr22 Prr23a1 Prr27 Prr3 Prr30 Prr5l Prr7 Prr9 Prrc2a Prrc2c Prrt2 Prrt3 Prrx2 Prss36 Prss39 Prss48 Prss50 Prtn3 Prune1 Prx Prxl2a Psat1 Psd3

Transcription factor: Anpep (alanyl aminopeptidase, membrane)
